# telomerase RNA binding

Organism: Homo sapiens
Source: miEAA, miRPathDB GO Molecular function mature

microRNAs (8):
- hsa-miR-106b-3p
- hsa-miR-190a-3p
- hsa-miR-193b-3p
- hsa-miR-410-3p
- hsa-miR-5011-5p
- hsa-miR-6730-3p
- hsa-miR-708-5p
- hsa-miR-888-3p
